microRNA set: 1520401A03Rik
Species: Mus musculus
Database: miEAA, NPInter mature

microRNAs (1):
- mmu-miR-6240
